Organism: Mus musculus
Source: singleCellBase
Tissue: Lung and lymph node

Markers, PMID 32183351 (2):
Cdh5, Pecam1

Cell type: Endothelial cells, Lung and lymph node
Papers: Comparative Molecular Analysis of Cancer Behavior Cultured In Vitro, In Vivo, and Ex Vivo
